Relations of Homo sapiens REST in MSigDB transcription factor motif sets, through Pathway Commons

REST controls expression of AMER3; APBB1; ATP2B2; ATP6V0A1; BARHL1; BDNF; BRINP1; CALB1; CCAR2; CDK5R1; CDKN2B; CELF3; CHAT; CHGA; CHKA; CHRNB2; COL5A3; CRYBA2; DDX25; DNER; DPH2; DRD2; DRD3; ELAVL3; FGD2.
REST controls expression of FGF12; GABRB3; GDAP1L1; GHSR; GLRA1; GLRA3; GPRIN1; GRIN1; GRM1; HCN1; HCN3; HES1; HHATL; HNF1A; HTR1A; HTR5A; INA; KCNH4; KCNH8; KCNIP2; KRT86; KTN1; L1CAM; LHFPL5; LHX3.
REST controls expression of MAPK11; MGAT5B; NCAN; NEFH; NEFM; NPAS4; NPPB; NRSN1; OGDHL; OMG; PAQR4; PCSK2; PDZD7; PHYHIPL; POMC; POU4F2; POU4F3; PRG3; PRLHR; PRMT3; PRMT8; PTPRN; PUS3; RASGRF1; RNF13.
REST controls expression of RPH3A; RUNDC3A; RXFP3; SARM1; SCAMP5; SCN3B; SEZ6; SLC12A5; SLC17A6; SLC35G2; SNAP25; SST; STMN2; SYT4; SYT6; TAOK3; TMEM179; TRIM9; VGF [PMID 1377233, 1570299, 1861162, 2017159, 2676516, 7595538 and 11 more]; VIP; ZNF335; ZNF579.
REST has its expression controlled by CEBPA; ESR1; ETS2; FOXI1; FOXJ2; FOXO4; LEF1; MAZ; NR2F2; PITX2; POU2F1; PPARA; PTF1A; RORA; SPI1; TEAD1.